Set: NCI-H1755
Species: Homo sapiens
Database: Harmonizome dataset Sanger Dependency Map Cancer Cell Line Proteomics
Description: cell line derived from Non-Small Cell Lung Carcinoma Metastasis (Cell Model Passports, SIDM00738)
Link: https://cellmodelpassports.sanger.ac.uk/passports/SIDM00738
Set type: cell line
Association: gene-cell line associations by differential expression of genes across cell lines
Measurement: protein expression by mass spectrometry

Higher abundance (99):
- STXBP5 (syntaxin binding protein 5)
- MCAM (melanoma cell adhesion molecule)
- LIMCH1 (LIM and calponin homology domains 1)
- RFC2 (replication factor C subunit 2)
- NAA25 (N-alpha-acetyltransferase 25, NatB auxiliary subunit)
- OXR1 (oxidation resistance 1)
- ROCK1 (Rho associated coiled-coil containing protein kinase 1)
- AKR1B1 (aldo-keto reductase family 1 member B)
- TSPYL5 (TSPY like 5)
- SPRYD4 (SPRY domain containing 4)
- POLR1E (RNA polymerase I subunit E)
- CAND2 (cullin associated and neddylation dissociated 2 (putative))
- CENPB (centromere protein B)
- NOLC1 (nucleolar and coiled-body phosphoprotein 1)
- PLD3 (phospholipase D family member 3)
- TXNRD2 (thioredoxin reductase 2)
- NTPCR (nucleoside-triphosphatase, cancer-related)
- TANK (TRAF family member associated NFKB activator)
- DENND2A (DENN domain containing 2A)
- ACADL (acyl-CoA dehydrogenase long chain)
- PRR3 (proline rich 3)
- PHF2 (PHD finger protein 2)
- UNC119B (unc-119 lipid binding chaperone B)
- ESF1 (ESF1 nucleolar pre-rRNA processing protein)
- IL18R1 (interleukin 18 receptor 1)
- PPIL2 (peptidylprolyl isomerase like 2)
- MAGEA4 (MAGE family member A4)
- DAXX (death domain associated protein)
- ANK2 (ankyrin 2)
- CREG1 (cellular repressor of E1A stimulated genes 1)
- ABCC1 (ATP binding cassette subfamily C member 1 (ABCC1 blood group))
- RANBP10 (RAN binding protein 10)
- TXNRD1 (thioredoxin reductase 1)
- TSLIG2 (tRNA splicing ligase complex subunit 2)
- KIF18B (kinesin family member 18B)
- ORC4 (origin recognition complex subunit 4)
- GATM (glycine amidinotransferase)
- SERPINA10 (serpin family A member 10)
- CUL2 (cullin 2)
- NLN (neurolysin)
- TFB2M (transcription factor B2, mitochondrial)
- NAMPT (nicotinamide phosphoribosyltransferase)
- EPHX1 (epoxide hydrolase 1)
- PPP1CB (protein phosphatase 1 catalytic subunit beta)
- UTP4 (UTP4 small subunit processome component)
- MXRA8 (matrix remodeling associated 8)
- PALLD (palladin, cytoskeletal associated protein)
- ACOT13 (acyl-CoA thioesterase 13)
- RANBP2 (RAN binding protein 2)
- DNAJA3 (DnaJ heat shock protein family (Hsp40) member A3)
- ZFAND2B (zinc finger AN1-type containing 2B)
- THNSL1 (threonine synthase like 1)
- INTS4 (integrator complex subunit 4)
- HK1 (hexokinase 1)
- PGD (phosphogluconate dehydrogenase)
- AGFG1 (ArfGAP with FG repeats 1)
- CHPF (chondroitin polymerizing factor)
- DCDC2 (doublecortin domain containing 2)
- PRNP (prion protein (Kanno blood group))
- TTC27 (tetratricopeptide repeat domain 27)
- HYCC1 (hyccin PI4KA lipid kinase complex subunit 1)
- CBX4 (chromobox 4)
- G6PD (glucose-6-phosphate dehydrogenase)
- COMMD5 (COMM domain containing 5)
- GPC1 (glypican 1)
- SRXN1 (sulfiredoxin 1)
- DDX28 (DEAD-box helicase 28)
- HSD3B1 (hydroxy-delta-5-steroid dehydrogenase, 3 beta- and steroid delta-isomerase 1)
- EML3 (EMAP like 3)
- PPIF (peptidylprolyl isomerase F)
- DCBLD1 (discoidin, CUB and LCCL domain containing 1)
- GTPBP3 (GTP binding protein 3, mitochondrial)
- SRFBP1 (serum response factor binding protein 1)
- ASPH (aspartate beta-hydroxylase)
- SEC23IP (SEC23 interacting protein)
- TMEM65 (transmembrane protein 65)
- UGDH (UDP-glucose 6-dehydrogenase)
- WDR5 (WD repeat domain 5)
- AGR3 (anterior gradient 3, protein disulphide isomerase family member)
- GNAS (GNAS complex locus)
- NHSL3 (NHS like 3)
- TMEM230 (transmembrane protein 230)
- CD99L2 (CD99 molecule like 2)
- PTGR1 (prostaglandin reductase 1)
- MINPP1 (multiple inositol-polyphosphate phosphatase 1)
- PDPR (pyruvate dehydrogenase phosphatase regulatory subunit)
- SCYL1 (SCY1 like pseudokinase 1)
- EXOSC7 (exosome component 7)
- FTL (ferritin light chain)
- FLNC (filamin C)
- DNTTIP1 (deoxynucleotidyltransferase terminal interacting protein 1)
- RECQL5 (RecQ like helicase 5)
- NIPSNAP3A (nipsnap homolog 3A)
- MTIF3 (mitochondrial translational initiation factor 3)
- DDX50 (DExD-box helicase 50)
- RRP12 (ribosomal RNA processing 12 homolog)
- HNRNPUL1 (heterogeneous nuclear ribonucleoprotein U like 1)
- MFF (mitochondrial fission factor)
- VPS41 (VPS41 subunit of HOPS complex)

Lower abundance (96):
LIMD1 PODXL2 C5orf15 DHX37 DNMT3A PSMG1 AFF4 FADD PTRHD1 PHF10 AP1AR RNF32 NFASC FAM114A2 SDR39U1 CASP2 TRIM65 TIMM17B BLM TMED5 PFKM CNOT6L MOCS2 PDCD2 PXMP2
L2HGDH GINS2 PRR12 AFG2B FAM3A DHX29 KDM4E STK4 KRT79 PKP3 KIAA1143 NAGK NTF3 NUDT8 LRCH1 MAGEB2 MED10 PLCL2 COMMD8 SMARCA2 BCAT1 ACTL6B BCL2L12 MICU2 PAPOLA
TANC1 TRAFD1 DERL2 APPL1 RNF7 CENPM EIF4A2 BLOC1S1 BRI3BP TSLIG1 SMAD3 CDCP1 CCDC88A HDHD2 ARPP19 GPX7 CCDC170 ROCK2 GPN1 ISCU HM13 GPATCH1 ANKS6 ZMYM3 BKGD
NLRX1 MAP2K1 SETD3 PPP2R1B SIRT1 FARP1 RAB14 NAF1 PKN2 TRIP4 BCL10 CPNE8 FAHD2A F11R SLC29A1 APPL2 CDC42EP2 AAGAB BST2 ARHGEF40 FUCA2
